Organism: Drosophila melanogaster
Source: FlyBase phenotype annotations (phenotypic class, or the anatomical structure affected)

Genes whose perturbation gives this phenotype (3):
- robo2 (roundabout 2): robo2<1> (somatic clone) PMID:15056612
- Wnt5 (Wnt oncogene analog 5): Wnt5<400> (adult stage) PMID:17934456
- lz (lozenge): lz<3> PMID:3129325

Phenotype: adult antennal lobe commissure
Commissure that connects the two antennal lobes at their postero-dorsal corners (Stocker et al., 1990). There are two of these, separated by the lateral accessory lobe commissure, and they extend in front of the ellipsoid body (Ito et al., 2014).
Identifier: FBbt:00003979
Synonyms: adult AL commissure; adult ALC; adult inter antennal lobe tract
Parent terms: is a antennal lobe commissure; part of adult deutocerebrum
